# regulation of gene expression (GO:0010468)

Organism: Mus musculus
Source: miEAA, GO Annotations indirect mature

microRNAs (390):
mmu-miR-3572-3p, mmu-miR-3082-3p, mmu-miR-1198-5p, mmu-miR-6999-5p, mmu-miR-669p-5p, mmu-miR-1960, mmu-miR-344e-3p, mmu-miR-27a-3p, mmu-miR-7033-5p, mmu-miR-10b-5p, mmu-miR-362-5p, mmu-miR-27b-3p, mmu-miR-338-3p, mmu-miR-103-3p, mmu-miR-30b-5p, mmu-let-7b-5p, mmu-miR-302b-3p, mmu-miR-694, mmu-miR-467b-5p, mmu-miR-186-5p, mmu-miR-155-3p, mmu-miR-340-5p, mmu-miR-692, mmu-miR-301b-3p, mmu-miR-18a-5p,
mmu-miR-3064-5p, mmu-miR-471-3p, mmu-miR-129-5p, mmu-miR-2861, mmu-miR-210-3p, mmu-miR-3110-3p, mmu-miR-184-3p, mmu-miR-132-3p, mmu-miR-882, mmu-miR-133a-5p, mmu-miR-214-3p, mmu-miR-344g-3p, mmu-miR-466d-3p, mmu-miR-449b, mmu-miR-5119, mmu-miR-5135, mmu-miR-143-3p, mmu-miR-1192, mmu-miR-450b-3p, mmu-miR-140-5p, mmu-miR-129-2-3p, mmu-miR-3110-5p, mmu-miR-200c-3p, mmu-miR-222-3p, mmu-miR-3470b,
mmu-miR-17-3p, mmu-miR-466p-5p, mmu-miR-1912-3p, mmu-miR-294-5p, mmu-miR-3473c, mmu-miR-302a-3p, mmu-miR-190a-5p, mmu-miR-3059-5p, mmu-miR-23a-3p, mmu-miR-3087-3p, mmu-miR-466m-5p, mmu-miR-758-3p, mmu-miR-7222-3p, mmu-miR-181a-5p, mmu-miR-3093-5p, mmu-miR-3103-3p, mmu-miR-3065-5p, mmu-miR-1942, mmu-miR-3082-5p, mmu-miR-138-5p, mmu-miR-295-3p, mmu-miR-27a-5p, mmu-miR-292a-5p, mmu-miR-669n, mmu-miR-124-3p,
mmu-miR-669o-3p, mmu-miR-2136, mmu-miR-297b-3p, mmu-miR-1931, mmu-miR-126a-3p, mmu-miR-466a-3p, mmu-miR-1896, mmu-miR-324-5p, mmu-miR-5125, mmu-miR-669m-5p, mmu-miR-764-5p, mmu-miR-667-3p, mmu-miR-343, mmu-miR-363-5p, mmu-miR-1839-5p, mmu-miR-200a-3p, mmu-miR-29b-1-5p, mmu-miR-497a-5p, mmu-miR-200b-3p, mmu-miR-204-5p, mmu-miR-876-5p, mmu-miR-1907, mmu-miR-148b-3p, mmu-miR-3971, mmu-miR-1928,
mmu-miR-883a-3p, mmu-miR-211-5p, mmu-miR-466q, mmu-miR-26a-5p, mmu-miR-669f-3p, mmu-miR-466o-3p, mmu-miR-592-5p, mmu-miR-467h, mmu-miR-1943-5p, mmu-miR-466o-5p, mmu-miR-31-5p, mmu-miR-297b-5p, mmu-miR-709, mmu-miR-146a-5p, mmu-miR-466a-5p, mmu-miR-466b-5p, mmu-miR-152-3p, mmu-miR-136-5p, mmu-miR-290a-5p, mmu-miR-362-3p, mmu-miR-133b-3p, mmu-miR-669l-5p, mmu-miR-29a-3p, mmu-miR-669a-5p, mmu-miR-466l-5p,
mmu-miR-96-5p, mmu-miR-199a-5p, mmu-miR-5107-5p, mmu-miR-466e-5p, mmu-miR-448-5p, mmu-miR-146b-5p, mmu-miR-466n-3p, mmu-miR-9-5p, mmu-miR-499-5p, mmu-miR-466i-5p, mmu-miR-34a-5p, mmu-miR-139-5p, mmu-miR-374b-5p, mmu-miR-466m-3p, mmu-let-7a-5p, mmu-miR-182-5p, mmu-let-7c-5p, mmu-miR-425-5p, mmu-miR-465b-5p, mmu-miR-320-3p, mmu-miR-682, mmu-miR-93-5p, mmu-miR-3473a, mmu-miR-1298-5p, mmu-miR-380-3p,
mmu-miR-466b-3p, mmu-miR-883b-3p, mmu-miR-122-5p, mmu-miR-142a-5p, mmu-miR-466c-3p, mmu-miR-743b-3p, mmu-miR-129-1-3p, mmu-miR-669m-3p, mmu-let-7e-5p, mmu-miR-23b-3p, mmu-miR-34c-5p, mmu-miR-3108-5p, mmu-miR-1927, mmu-miR-339-5p, mmu-miR-3084-3p, mmu-miR-30e-5p, mmu-miR-185-5p, mmu-miR-30d-5p, mmu-miR-212-5p, mmu-miR-669f-5p, mmu-miR-30a-5p, mmu-miR-301a-3p, mmu-miR-302d-3p, mmu-miR-467e-5p, mmu-miR-3057-3p,
mmu-miR-706, mmu-miR-466f, mmu-miR-384-3p, mmu-miR-1897-5p, mmu-miR-3102-3p, mmu-miR-224-5p, mmu-miR-8103, mmu-miR-669e-5p, mmu-miR-431-5p, mmu-miR-717, mmu-miR-219a-5p, mmu-miR-130a-3p, mmu-miR-1953, mmu-miR-503-5p, mmu-miR-495-3p, mmu-miR-759, mmu-miR-543-3p, mmu-miR-434-3p, mmu-miR-743a-3p, mmu-miR-669c-3p, mmu-miR-22-3p, mmu-miR-3471, mmu-miR-221-3p, mmu-miR-669a-3p, mmu-miR-196a-5p,
mmu-miR-188-5p, mmu-miR-466k, mmu-miR-421-3p, mmu-miR-106b-5p, mmu-miR-1a-3p, mmu-miR-346-3p, mmu-miR-1971, mmu-miR-181b-5p, mmu-miR-669d-5p, mmu-miR-135a-5p, mmu-miR-3102-5p, mmu-miR-702-3p, mmu-miR-429-3p, mmu-miR-680, mmu-miR-3064-3p, mmu-miR-488-3p, mmu-miR-15b-5p, mmu-miR-5126, mmu-miR-376b-3p, mmu-miR-875-5p, mmu-miR-705, mmu-miR-34b-5p, mmu-miR-194-5p, mmu-miR-467g, mmu-miR-509-5p,
mmu-miR-10a-5p, mmu-miR-369-3p, mmu-miR-324-3p, mmu-miR-350-3p, mmu-miR-450b-5p, mmu-miR-20b-5p, mmu-miR-712-5p, mmu-miR-1934-5p, mmu-miR-99a-5p, mmu-miR-141-3p, mmu-miR-188-3p, mmu-miR-489-3p, mmu-miR-687, mmu-miR-202-5p, mmu-miR-3095-3p, mmu-miR-203-5p, mmu-miR-17-5p, mmu-miR-486b-5p, mmu-miR-466h-5p, mmu-miR-466j, mmu-miR-690, mmu-miR-665-3p, mmu-miR-101a-3p, mmu-miR-494-3p, mmu-miR-30c-5p,
mmu-miR-467f, mmu-miR-206-3p, mmu-miR-19b-3p, mmu-miR-297a-5p, mmu-miR-532-5p, mmu-miR-675-3p, mmu-miR-669b-5p, mmu-miR-137-3p, mmu-miR-1898, mmu-miR-140-3p, mmu-miR-1967, mmu-miR-3090-5p, mmu-miR-1950, mmu-miR-92a-3p, mmu-miR-6908-3p, mmu-miR-223-3p, mmu-miR-3058-5p, mmu-miR-99b-5p, mmu-miR-1b-5p, mmu-miR-107-3p, mmu-miR-149-5p, mmu-miR-16-5p, mmu-miR-540-3p, mmu-miR-804, mmu-miR-466f-3p,
mmu-miR-695, mmu-miR-142a-3p, mmu-miR-1195, mmu-miR-1981-5p, mmu-miR-466d-5p, mmu-miR-3098-3p, mmu-miR-5104, mmu-miR-295-5p, mmu-miR-3089-5p, mmu-miR-664-3p, mmu-miR-466e-3p, mmu-miR-297c-5p, mmu-miR-342-3p, mmu-miR-329-3p, mmu-miR-669a-3-3p, mmu-miR-542-5p, mmu-miR-598-3p, mmu-miR-155-5p, mmu-miR-130b-3p, mmu-miR-193a-3p, mmu-miR-150-5p, mmu-miR-298-5p, mmu-miR-3080-3p, mmu-miR-693-5p, mmu-miR-1264-3p,
mmu-miR-466l-3p, mmu-miR-128-3p, mmu-miR-7b-5p, mmu-miR-218-5p, mmu-miR-1933-3p, mmu-miR-7a-5p, mmu-miR-323-3p, mmu-miR-455-3p, mmu-miR-145a-5p, mmu-miR-126a-5p, mmu-miR-465a-5p, mmu-miR-344d-3p, mmu-miR-24-3p, mmu-miR-5110, mmu-miR-546, mmu-miR-34a-3p, mmu-miR-1955-3p, mmu-miR-3097-3p, mmu-miR-466p-3p, mmu-miR-491-5p, mmu-miR-449a-5p, mmu-miR-486a-5p, mmu-miR-1199-5p, mmu-miR-883a-5p, mmu-miR-466c-5p,
mmu-miR-203-3p, mmu-miR-205-5p, mmu-miR-3105-3p, mmu-miR-465c-5p, mmu-miR-466n-5p, mmu-miR-449c-5p, mmu-miR-674-5p, mmu-miR-29b-2-5p, mmu-miR-196b-5p, mmu-miR-193b-3p, mmu-miR-541-5p, mmu-miR-384-5p, mmu-miR-124-5p, mmu-miR-3963, mmu-miR-208a-3p, mmu-miR-148a-3p, mmu-miR-7054-5p, mmu-miR-125b-5p, mmu-miR-101b-3p, mmu-miR-151-5p, mmu-miR-106a-5p, mmu-miR-3100-5p, mmu-miR-883b-5p, mmu-miR-590-3p, mmu-miR-875-3p,
mmu-miR-202-3p, mmu-miR-3071-5p, mmu-miR-3085-3p, mmu-miR-100-5p, mmu-miR-3092-3p, mmu-miR-1843a-5p, mmu-miR-322-5p, mmu-miR-5101, mmu-miR-1187, mmu-miR-410-3p, mmu-miR-134-5p, mmu-miR-21a-5p, mmu-miR-451a, mmu-miR-466i-3p, mmu-miR-133a-3p, mmu-miR-3090-3p, mmu-miR-466g, mmu-miR-144-3p, mmu-miR-20a-5p, mmu-miR-375-3p, mmu-miR-511-3p, mmu-miR-195a-5p, mmu-miR-29b-3p, mmu-miR-377-3p, mmu-miR-1968-5p,
mmu-miR-5113, mmu-miR-212-3p, mmu-miR-1904, mmu-miR-3072-3p, mmu-miR-1306-5p, mmu-miR-335-3p, mmu-miR-326-3p, mmu-miR-3474, mmu-miR-335-5p, mmu-miR-615-5p, mmu-miR-291a-3p, mmu-miR-146a-3p, mmu-miR-3473d, mmu-miR-294-3p, mmu-miR-15a-5p
